# Highly expressed in Natural killer cell

Organism: Rattus norvegicus
Source: miEAA, Cellular miRNAome Highly expressed mature

microRNAs (14):
rno-let-7c-5p, rno-let-7f-5p, rno-let-7g-5p, rno-miR-101b-3p, rno-miR-142-5p, rno-miR-146b-5p, rno-miR-150-5p, rno-miR-181a-5p, rno-miR-186-5p, rno-miR-191a-5p, rno-miR-21-5p, rno-miR-22-3p, rno-miR-29a-3p, rno-miR-92a-3p
